Organism: Mus musculus
Source: Alliance of Genome Resources curated wild-type expression (part 2 of 2)
Aspect: anatomical structure

Genes expressed here, continued:
- Wnt5a: (TS24, RNA in situ) PMID:11429295; (TS28, RT-PCR)
- Hoxc8: (TS28, RT-PCR)
- Thbs1: (TS28, knock-in reporter) PMID:24194600
- Ankrd1: (TS28, knock-in reporter) PMID:24194600
- Lipe: (TS28, knock-in reporter) PMID:24194600
- Sqstm1: (TS28, RT-PCR)
- Defa1: (TS25, RT-PCR) PMID:19394326; (TS24, RT-PCR) PMID:19394326; 2 more
- Gpr17: (TS28, knock-in reporter) PMID:24194600
- Tcf7l1: (TS28, northern) PMID:9488439
- Trp53: (TS28, RT-PCR)
- Mylk: (TS28, northern) PMID:11121372; (TS28, western) PMID:8764148
- Enho: (TS28, knock-in reporter) PMID:24194600
- P2ry13: (TS28, knock-in reporter) PMID:24194600
- Elf5: (TS24, northern) PMID:9840936
- Entpd8: (TS28, knock-in reporter) PMID:24194600
- Akt1: (TS28, RT-PCR)
- Sis: (TS28, RT-PCR)
- Unc119b: (TS28, knock-in reporter) PMID:24194600
- Tac2: (TS28, RT-PCR)
- Cd163: (TS28, knock-in reporter) PMID:24194600
- Zc3hav1l: (TS28, knock-in reporter) PMID:24194600
- Dlk1: (TS26, RT-PCR) PMID:19394326
- Gcdh: (TS28, RT-PCR)
- Gpr83: (TS28, RT-PCR)
- Afap1l2: (TS28, knock-in reporter) PMID:24194600
- Kcnj9 (potassium inwardly-rectifying channel, subfamily J, member 9): (TS28, RT-PCR)
- Adissp: (TS28, knock-in reporter) PMID:24194600
- Zdhhc3: (TS28, knock-in reporter) PMID:24194600
- Tubb4a: (TS28, RT-PCR)
- Mlc1: (TS28, knock-in reporter) PMID:24194600
- Cdc50b: (TS28, knock-in reporter) PMID:24194600
- Selenbp1: (TS28, knock-in reporter) PMID:24194600
- Pcgf2: (TS28, knock-in reporter) PMID:24194600
- Pnoc: (TS28, RT-PCR)
- Epcam (epithelial cell adhesion molecule): (TS27, immunohistochemistry) PMID:35493520
- Atp13a2: (TS28, knock-in reporter) PMID:24194600
- Bcl2l12: (TS28, knock-in reporter) PMID:24194600
- Prkcg: (TS28, RT-PCR)
- Tubb2a: (TS28, RT-PCR)
- Slc7a13: (TS28, knock-in reporter) PMID:24194600
- Tnfrsf18: (TS28, knock-in reporter) PMID:24194600
- Gpbar1: (TS28, knock-in reporter) PMID:24194600
- Cldn18: (TS28, knock-in reporter) PMID:24194600
- Fndc7: (TS28, knock-in reporter) PMID:24194600
- Gla (galactosidase, alpha): (TS28, RT-PCR)
- Gh: (TS28, knock-in reporter) PMID:24194600
- Abcg8: (TS28, knock-in reporter) PMID:24194600
- Map4k2: (TS28, RT-PCR)
- Myl4: (TS28, RT-PCR)
- Fam20a: (TS28, knock-in reporter) PMID:24194600
- Edn2: (TS28, knock-in reporter) PMID:24194600
- Camk2b: (TS28, RT-PCR)
- Hoxd4: (TS28, RT-PCR)
- Col8a1: (TS28, knock-in reporter) PMID:24194600
- Hars1: (TS28, RT-PCR)
- Abi1: (TS28, RT-PCR)
- Cfi: (TS28, RT-PCR)
- Tsg101: (TS28, RT-PCR)
- Endou: (TS28, knock-in reporter) PMID:24194600
- Nsg1: (TS28, knock-in reporter) PMID:24194600
- Kcng4: (TS28, knock-in reporter) PMID:24194600
- Atf2: (TS28, knock-in reporter) PMID:24194600
- Prkar1b: (TS28, RT-PCR)
- Tnfrsf8: (TS28, RT-PCR)
- Mrpl47: (TS28, knock-in reporter) PMID:24194600
- Fasl: (TS28, RT-PCR)
- Lpin3: (TS28, knock-in reporter) PMID:24194600
- Myo1a: (TS28, western) PMID:9933937
- H2-DMb1: (TS28, RT-PCR)
- Kcnj4: (TS28, RT-PCR)
- Bmp8a: (TS28, RT-PCR)
- 1700012B09Rik: (TS28, RT-PCR) PMID:28666954
- Dmp1: (TS28, knock-in reporter) PMID:24194600
- Mir301b: (TS28, RT-PCR) PMID:39911307; (TS26, RT-PCR) PMID:39911307; 1 more
- Ccr2: (TS28, RT-PCR)
- Mapre1: (TS28, RT-PCR)
- Ptgdr (prostaglandin D receptor): (TS28, RT-PCR); (TS28, knock-in reporter) PMID:24194600
- Lypd6b: (TS28, knock-in reporter) PMID:24194600
- Cidec: (TS28, RT-PCR)
- Mir497: (TS27, RT-PCR) PMID:39911307; (TS26, RT-PCR) PMID:39911307; 1 more
- Cpa3 (carboxypeptidase A3, mast cell): (TS28, knock-in reporter) PMID:24194600
- Pate2: (TS28, knock-in reporter) PMID:24194600
- Rln3: (TS28, knock-in reporter) PMID:24194600
- Pccb: (TS28, knock-in reporter) PMID:24194600
- Itga7: (TS28, RT-PCR)
- Ucn3: (TS28, knock-in reporter) PMID:24194600
- Elfn2 (leucine rich repeat and fibronectin type III, extracellular 2): (TS28, knock-in reporter) PMID:24194600
- Cdc42: (TS28, RT-PCR)
- Padi6 (peptidyl arginine deiminase, type VI): (TS28, knock-in reporter) PMID:24194600
- Klk1b4: (TS28, RT-PCR)
- Slc25a25: (TS28, knock-in reporter) PMID:24194600
- Lepr: (TS28, RT-PCR)
- Tmed10: (TS28, knock-in reporter) PMID:24194600
- Rp9: (TS28, knock-in reporter) PMID:24194600
- Ptger1: (TS28, RT-PCR)
- Csf3r: (TS28, knock-in reporter) PMID:24194600
- Antkmt (adenine nucleotide translocase lysine methyltransferase): (TS28, knock-in reporter) PMID:24194600
- Ssc5d: (TS28, RT-PCR) PMID:21217009
- Crbn: (TS28, knock-in reporter) PMID:24194600
- Kpna2: (TS28, RT-PCR)
- Nid1: (TS28, RT-PCR)
- Cdh4: (TS28, immunohistochemistry) PMID:7493641
- Ca9: (TS28, RT-PCR) PMID:15385577; (TS28, immunohistochemistry) PMID:15385577; 1 more
- Id1: (TS28, RT-PCR)
- Ecscr: (TS28, knock-in reporter) PMID:24194600
- Vps39: (TS28, knock-in reporter) PMID:24194600
- Dnajc3: (TS28, RT-PCR)
- Pctp: (TS28, RNase protection) PMID:8645232
- Gpr20: (TS28, knock-in reporter) PMID:24194600
- Xdh (xanthine dehydrogenase): (TS28, RT-PCR) PMID:27914912
- Thbd: (TS28, knock-in reporter) PMID:24194600
- Nr3c1: (TS28, RT-PCR) PMID:30698747
- Adam8: (TS28, knock-in reporter) PMID:24194600
- Ikzf3: (TS28, knock-in reporter) PMID:24194600
- Ripk3: (TS28, knock-in reporter) PMID:24194600
- Ptpn11: (TS28, RT-PCR)
- Dnajc2: (TS28, RT-PCR)
- Opn1sw: (TS28, RT-PCR)
- Ppbp (pro-platelet basic protein): (TS28, knock-in reporter) PMID:24194600
- Fbxo44: (TS28, knock-in reporter) PMID:24194600
- Dnase1l2: (TS28, knock-in reporter) PMID:24194600
- Isl1: (TS28, RT-PCR) PMID:21220053
- Izumo1r: (TS28, knock-in reporter) PMID:24194600
- Arglu1: (TS28, RT-PCR) PMID:30698747
- Lyz1: (TS28, RT-PCR) PMID:21508962; (TS28, immunohistochemistry) PMID:21508962; 1 more
- Rnf10 (ring finger protein 10): (TS28, knock-in reporter) PMID:24194600
- Hnf4a: (TS28, RT-PCR) PMID:18704925; (TS28, RT-PCR)
- Sox9: (TS28, RT-PCR)
- Slc25a3: (TS28, knock-in reporter) PMID:24194600
- Wtip: (TS28, knock-in reporter) PMID:24194600
- Kcnj2 (potassium inwardly-rectifying channel, subfamily J, member 2): (TS28, RT-PCR)
- Insl5: (TS28, RT-PCR) PMID:27069866
- Get1: (TS28, knock-in reporter) PMID:24194600
- Mir1843a: (TS27, RT-PCR) PMID:39911307; (TS26, RT-PCR) PMID:39911307; 1 more
- Ccl9: (TS28, RT-PCR); (TS28, knock-in reporter) PMID:24194600
- Trappc2: (TS28, knock-in reporter) PMID:24194600
- Rnf31: (TS28, knock-in reporter) PMID:24194600
- Malrd1: (TS28, RT-PCR) PMID:23747249; (TS27, RNA in situ) PMID:23747249; 1 more
- C9orf72 (C9orf72, member of C9orf72-SMCR8 complex): (TS28, knock-in reporter) PMID:24194600
- Aplnr: (TS28, knock-in reporter) PMID:24194600
- Fbxl22: (TS28, knock-in reporter) PMID:24194600
- Scart2: (TS28, knock-in reporter) PMID:24194600
- Igh-V7183: (TS28, RT-PCR)
- Txndc5: (TS28, knock-in reporter) PMID:24194600
- Ube3c: (TS28, knock-in reporter) PMID:24194600
- Syne3: (TS28, knock-in reporter) PMID:24194600
- Eci2: (TS28, knock-in reporter) PMID:24194600
- Ift22: (TS28, knock-in reporter) PMID:24194600
- Jak1: (TS28, RT-PCR)
- Ahsg (alpha-2-HS-glycoprotein): (TS28, knock-in reporter) PMID:24194600
- Mfsd2a: (TS28, knock-in reporter) PMID:24194600
- Rnf186: (TS28, knock-in reporter) PMID:24194600
- Zbed4: (TS28, knock-in reporter) PMID:24194600
- Smarcd2: (TS28, knock-in reporter) PMID:24194600
- Fcer1g: (TS28, knock-in reporter) PMID:24194600
- Nhlh2: (TS28, knock-in reporter) PMID:24194600
- Pfn4: (TS28, knock-in reporter) PMID:24194600
- Tmem106b: (TS28, knock-in reporter) PMID:24194600
- Spef1: (TS28, knock-in reporter) PMID:24194600
- Ccnd2: (TS28, RT-PCR)
- Cnr1: (TS28, knock-in reporter) PMID:24194600; (TS28, RT-PCR)
- Oxtr: (TS28, knock-in reporter) PMID:24194600
- 2510002D24Rik: (TS28, knock-in reporter) PMID:24194600
- Mmp7: (TS28, RT-PCR); (TS26, RT-PCR) PMID:19394326
- Adgrl3: (TS28, knock-in reporter) PMID:24194600
- Drd1: (TS28, RT-PCR)
- Plk4: (TS28, RT-PCR)
- Hmx2: (TS28, knock-in reporter) PMID:24194600
- Tgif1: (TS26, RT-PCR) PMID:15749073
- Lyve1: (TS26, immunohistochemistry) PMID:20713964
- Kcnc2: (TS28, knock-in reporter) PMID:24194600
- Gal: (TS28, knock-in reporter) PMID:24194600; (TS28, RT-PCR)
- Slc3a1: (TS28, knock-in reporter) PMID:24194600
- Smc2: (TS28, RT-PCR)
- Tpsab1: (TS28, RT-PCR)
- Drd5: (TS28, RT-PCR)
- Rab32: (TS28, knock-in reporter) PMID:24194600
- Golga7: (TS28, knock-in reporter) PMID:24194600
- Kcnk18: (TS28, knock-in reporter) PMID:24194600
- Prkcd: (TS28, RT-PCR)
- Lyn: (TS28, RT-PCR)
- Epn3: (TS28, knock-in reporter) PMID:24194600
- Srms (src-related kinase lacking C-terminal regulatory tyrosine and N-terminal myristylation sites): (TS28, RT-PCR)
- Kiss1r: (TS28, knock-in reporter) PMID:24194600
- Psmc1: (TS28, RT-PCR)
- Nos1: (TS28, RT-PCR); (TS26, immunohistochemistry) PMID:19235728
- Laptm4a: (TS28, RT-PCR)
- Ins2 (insulin II): (TS25, RT-PCR) PMID:12702762
- Tacr3: (TS28, RT-PCR)
- Prkca: (TS28, RT-PCR)
- Reg2: (TS28, knock-in reporter) PMID:24194600
- Rara: (TS28, RT-PCR)
- Ace: (TS28, RT-PCR); (TS28, knock-in reporter) PMID:24194600
- Rmp64: (TS28, knock-in reporter) PMID:24194600
- Hand1: (TS28, RNA in situ) PMID:7791788
- Rhod: (TS28, RT-PCR)
- Pla2g2c: (TS28, RT-PCR)
- Ins1: (TS25, RT-PCR) PMID:12702762
- Itga4: (TS28, RT-PCR)
- Limk1: (TS28, RT-PCR)
- Fth1: (TS28, knock-in reporter) PMID:24194600
- Btnl1: (TS28, knock-in reporter) PMID:24194600
- Lrfn3 (leucine rich repeat and fibronectin type III domain containing 3): (TS28, knock-in reporter) PMID:24194600
- Ica1: (TS28, knock-in reporter) PMID:24194600
- Rida: (TS28, RT-PCR)
- Prkch (protein kinase C, eta): (TS28, RT-PCR)
- Dvl2 (dishevelled segment polarity protein 2): (TS28, RT-PCR)
- Med28 (mediator complex subunit 28): (TS28, knock-in reporter) PMID:24194600
- Apom: (TS28, knock-in reporter) PMID:24194600
- Cpt1c: (TS28, knock-in reporter) PMID:24194600
- Grin2a: (TS28, RT-PCR)
- 2210408I21Rik: (TS28, knock-in reporter) PMID:24194600
- Dhh: (TS28, RT-PCR)
- Trpc5: (TS28, knock-in reporter) PMID:24194600
- Gcgr: (TS28, RT-PCR) PMID:8156917
- Pax6 (paired box 6): (TS24, immunohistochemistry) PMID:23027401
- Kcnj3: (TS28, knock-in reporter) PMID:24194600; (TS28, RT-PCR)
- Spata2 (spermatogenesis associated 2): (TS28, knock-in reporter) PMID:24194600
- Ptma: (TS28, knock-in reporter) PMID:24194600
- Cyren: (TS28, knock-in reporter) PMID:24194600
- Cabcoco1: (TS28, knock-in reporter) PMID:24194600
- Calca: (TS26, immunohistochemistry) PMID:19235728; (TS27, immunohistochemistry) PMID:19235728
- Lgals4: (TS28, northern) PMID:9446608; (TS28, western) PMID:9446608
- Bax: (TS28, RT-PCR)
- Gpr139: (TS28, knock-in reporter) PMID:24194600
- Etv1: (TS28, northern) PMID:9285689
- Oaz1: (TS28, RT-PCR)
- Plcb4: (TS28, knock-in reporter) PMID:24194600
- Vps35: (TS28, RT-PCR)
- Bak1: (TS28, RT-PCR)
- Ssbp2: (TS28, knock-in reporter) PMID:24194600
- Septin6: (TS28, knock-in reporter) PMID:24194600
- Gata2: (TS28, knock-in reporter) PMID:24194600
- Cd2: (TS28, RT-PCR)
- Clps: (TS28, knock-in reporter) PMID:24194600
- Ypel3: (TS28, knock-in reporter) PMID:24194600
- Cacybp: (TS28, knock-in reporter) PMID:24194600
- Tslp: (TS28, knock-in reporter) PMID:24194600
- Gsx1: (TS28, RT-PCR)
- Shc3: (TS28, RT-PCR)
- Fabp2 (fatty acid binding protein 2, intestinal): (TS28, RT-PCR)
- Dag1: (TS28, RT-PCR)
- Jak2: (TS28, RT-PCR)
- Cd22: (TS28, RT-PCR)
- Fos: (TS28, RT-PCR)
- Jazf1 (JAZF zinc finger 1): (TS28, knock-in reporter) PMID:24194600
- Egf (epidermal growth factor): (TS28, RT-PCR)
- Lgals6: (TS28, northern) PMID:9446608
- Stat5b: (TS28, RT-PCR)
- Rras: (TS28, RT-PCR)
- Gad2: (TS28, RT-PCR)
- Agtrap: (TS28, RT-PCR) PMID:27914912
- Tdrp: (TS28, knock-in reporter) PMID:24194600
- Hoxb9 (homeobox B9): (TS28, RT-PCR)
- P2ry1: (TS28, RT-PCR)
- Tcf7l2: (TS28, northern) PMID:9488439
- Hoxc6 (homeobox C6): (TS28, RT-PCR)
- Cd7: (TS28, RT-PCR)
- Grid1: (TS28, RT-PCR)
- Rps29: (TS28, RT-PCR)
- Sstr4 (somatostatin receptor 4): (TS28, RT-PCR)
- Lgr5: (TS26, RT-PCR) PMID:19394326; (TS26, RNA in situ) PMID:19394326; 6 more
- Nphp1: (TS28, knock-in reporter) PMID:24194600
- Kcnab3: (TS28, knock-in reporter) PMID:24194600
- Flii: (TS28, knock-in reporter) PMID:24194600
- Cftr: (TS28, RT-PCR)
- Fcrla: (TS28, knock-in reporter) PMID:24194600
- Pdx1: (TS24, immunohistochemistry) PMID:23027401; (TS28, RT-PCR); 1 more
- Catsper3: (TS28, knock-in reporter) PMID:24194600
- Ptk2: (TS28, RT-PCR)
- Dgkq: (TS28, knock-in reporter) PMID:24194600
- Strn4: (TS28, knock-in reporter) PMID:24194600
- Krt14: (TS28, knock-in reporter) PMID:24194600
- Bicd1: (TS28, knock-in reporter) PMID:24194600
- Tubb5: (TS28, RT-PCR)
- Ctnnb1: (TS28, RT-PCR)
- Caskin1: (TS28, knock-in reporter) PMID:24194600
- Atf6b: (TS28, knock-in reporter) PMID:24194600
- Hirip3 (HIRA interacting protein 3): (TS28, knock-in reporter) PMID:24194600
- Tmpo: (TS28, RT-PCR)
- Sostdc1: (TS28, knock-in reporter) PMID:24194600
- Prkab1: (TS28, knock-in reporter) PMID:24194600
- Plpp6: (TS28, knock-in reporter) PMID:24194600
- Isx: (TS28, northern) PMID:16971476
- Ube2j1: (TS28, knock-in reporter) PMID:24194600
- Rpsa: (TS28, RT-PCR)
- Higd2a: (TS28, knock-in reporter) PMID:24194600
- Tfap4: (TS28, knock-in reporter) PMID:24194600
- Myh1: (TS28, RT-PCR)
- Vegfb: (TS28, RT-PCR)
- Erbb3: (TS28, RT-PCR)
- Parp12 (poly (ADP-ribose) polymerase family, member 12): (TS28, knock-in reporter) PMID:24194600
- Gata5: (TS28, knock-in reporter) PMID:24194600
- Brca1: (TS28, RT-PCR)
- Cd248: (TS28, knock-in reporter) PMID:24194600
- Enkd1: (TS28, knock-in reporter) PMID:24194600
- Itgb2: (TS28, RT-PCR)
- Riok2: (TS28, knock-in reporter) PMID:24194600
- Mdm2: (TS28, RT-PCR)
- Cd79b: (TS28, RT-PCR)
- Akr1c14: (TS28, knock-in reporter) PMID:24194600
- Rgl2: (TS28, RT-PCR)
- Lrat: (TS28, knock-in reporter) PMID:24194600
- Snx22: (TS28, knock-in reporter) PMID:24194600
- Chrac1: (TS28, knock-in reporter) PMID:24194600
- Cd14: (TS28, RT-PCR)
- Abi3bp: (TS28, knock-in reporter) PMID:24194600
- Pafah1b2: (TS28, RT-PCR)
- Bag1: (TS28, RT-PCR)
- Rufy3: (TS28, knock-in reporter) PMID:24194600
- Anxa5: (TS28, RT-PCR)
- Ager (advanced glycosylation end product-specific receptor): (TS28, RT-PCR)
- Il20ra: (TS28, knock-in reporter) PMID:24194600
- Hccs: (TS28, RT-PCR)
- Zic2 (zinc finger protein of the cerebellum 2): (TS28, RT-PCR)
- Ascl2: (TS26, RT-PCR) PMID:19394326
- Stat1: (TS28, RT-PCR)
- Sumo1: (TS28, knock-in reporter) PMID:24194600
- Htr1a (5-hydroxytryptamine (serotonin) receptor 1A): (TS28, RT-PCR)
- Gnpda2: (TS28, knock-in reporter) PMID:24194600
- Chdh: (TS28, knock-in reporter) PMID:24194600
- Ltbr: (TS28, RT-PCR)
- Fzd2 (frizzled class receptor 2): (TS28, northern) PMID:10903145; (TS28, knock-in reporter) PMID:24194600
- Lamtor1: (TS28, knock-in reporter) PMID:24194600
- Sumf1 (sulfatase modifying factor 1): (TS28, knock-in reporter) PMID:24194600
- Zhx3: (TS28, knock-in reporter) PMID:24194600
- Ncoa5 (nuclear receptor coactivator 5): (TS28, knock-in reporter) PMID:24194600
- Ghr: (TS28, RT-PCR)
- Lama4: (TS28, knock-in reporter) PMID:24194600
- Rnase9: (TS28, knock-in reporter) PMID:24194600
- Kcnj6: (TS28, RT-PCR)
- Lpp (LIM domain containing preferred translocation partner in lipoma): (TS28, knock-in reporter) PMID:24194600
- Wnt11: (TS28, knock-in reporter) PMID:24194600; (TS28, RT-PCR)
- Rasd1 (RAS, dexamethasone-induced 1): (TS28, knock-in reporter) PMID:24194600
- Glp1r: (TS28, RT-PCR) PMID:8156917; (TS25, RT-PCR) PMID:12702762
- H2-DMa: (TS28, RT-PCR)
- Gpx1: (TS28, knock-in reporter) PMID:24194600
- Oas1g: (TS28, knock-in reporter) PMID:24194600; (TS28, western) PMID:7930758; 2 more
- Etv5: (TS28, northern) PMID:9285689
- Slc22a6 (solute carrier family 22 (organic anion transporter), member 6): (TS28, RT-PCR)
- Cd4: (TS28, RT-PCR)
- Zdhhc23: (TS28, knock-in reporter) PMID:24194600
- Rln1: (TS28, knock-in reporter) PMID:24194600
- Galp: (TS28, knock-in reporter) PMID:24194600
- Loricrin (loricrin cornified envelope precursor protein): (TS28, knock-in reporter) PMID:24194600
- Adamts18: (TS28, knock-in reporter) PMID:24194600
- Papln: (TS28, knock-in reporter) PMID:24194600
- Dct: (TS28, knock-in reporter) PMID:24194600
- Dctn2: (TS28, knock-in reporter) PMID:24194600
- Zfp354a: (TS28, RT-PCR)
- Extl3: (TS28, northern) PMID:14618397
- Ywhah: (TS28, RT-PCR)
- Cd8b1: (TS28, RT-PCR)
- Eef1a2: (TS28, RT-PCR)
- Rabl6: (TS28, knock-in reporter) PMID:24194600
- Ak2: (TS28, RT-PCR)
- Il6ra: (TS28, knock-in reporter) PMID:24194600
- Gpx4: (TS28, knock-in reporter) PMID:24194600
- Slc39a5 (solute carrier family 39 (metal ion transporter), member 5): (TS28, knock-in reporter) PMID:24194600
- Abcb1b: (TS28, western) PMID:8547326; (TS28, immunohistochemistry) PMID:8547326
- Arhgef12: (TS22, immunohistochemistry) PMID:14513355; (TS27, immunohistochemistry) PMID:14513355; 2 more
- Herpud2: (TS28, knock-in reporter) PMID:24194600
- Hspg2: (TS28, RT-PCR)
- Mns1: (TS28, RT-PCR)
- Esr1: (TS28, RT-PCR)
- Mir195a: (TS28, RT-PCR) PMID:39911307; (TS27, RT-PCR) PMID:39911307; 1 more
- Calhm2: (TS28, knock-in reporter) PMID:24194600
- Sdf4: (TS28, RT-PCR)
- Tmem174: (TS28, knock-in reporter) PMID:24194600
- Tnfrsf17: (TS28, knock-in reporter) PMID:24194600
- Igf1r: (TS28, RT-PCR)
- Irs1: (TS28, RT-PCR)
- Rps4x: (TS28, RT-PCR)
- Sox4: (TS28, RT-PCR)
- Erbb2: (TS28, RT-PCR)
- Kit: (TS28, knock-in reporter) PMID:24805242; (TS28, immunohistochemistry) PMID:20460112
- Rgcc: (TS28, knock-in reporter) PMID:24194600
- Ephb4 (Eph receptor B4): (TS28, RT-PCR)
- Itsn2: (TS28, knock-in reporter) PMID:24194600
- Adrb1: (TS28, RT-PCR)
- B3gnt7: (TS28, knock-in reporter) PMID:24194600
- Gdnf: (TS28, RT-PCR)
- 1700010I14Rik: (TS28, knock-in reporter) PMID:24194600
- Twist2 (twist basic helix-loop-helix transcription factor 2): (TS28, knock-in reporter) PMID:24194600
- Ctcf: (TS28, RT-PCR)
- Kpna1 (karyopherin subunit alpha 1): (TS28, RT-PCR)
- Gcg (glucagon): (TS25, RT-PCR) PMID:12702762; (TS28, RT-PCR); 2 more
- Cnr2: (TS28, RT-PCR)
- Btnl2 (butyrophilin-like 2): (TS28, RT-PCR) PMID:10803852
- Slc26a2: (TS28, RT-PCR)
- Nefh: (TS28, RT-PCR)
- Cfap68: (TS28, knock-in reporter) PMID:24194600
- Hoxc9: (TS28, RT-PCR)
- Mettl28: (TS28, knock-in reporter) PMID:24194600
- Ret: (TS28, RT-PCR)
- Hspa4l: (TS28, RT-PCR)
- Adcy5: (TS28, RT-PCR)
- Gck: (TS28, RT-PCR)
- Cdh1 (cadherin 1): (TS28, RT-PCR)
- Prpf38b: (TS28, knock-in reporter) PMID:24194600
- Cp (ceruloplasmin): (TS28, RT-PCR)
- Nt5e: (TS28, RT-PCR)
- Elf3: (TS28, knock-in reporter) PMID:24194600
- C1ra: (TS28, knock-in reporter) PMID:24194600
- Gabrr2: (TS28, knock-in reporter) PMID:24194600
- Slc6a12: (TS28, RT-PCR)
- Idh2: (TS28, RT-PCR)
- Adgrv1 (adhesion G protein-coupled receptor V1): (TS28, knock-in reporter) PMID:24194600
- Phtf1: (TS28, knock-in reporter) PMID:24194600
- Ctdspl: (TS28, knock-in reporter) PMID:24194600
- Mir5099: (TS27, RT-PCR) PMID:39911307; (TS28, RT-PCR) PMID:39911307; 1 more
- Cnbp: (TS28, RT-PCR)
- Gria1: (TS28, RT-PCR)
- Fabp3 (fatty acid binding protein 3, muscle and heart): (TS28, RT-PCR)
- Gdap1: (TS28, knock-in reporter) PMID:24194600
- AB124611: (TS28, knock-in reporter) PMID:24194600
- Fkbpl: (TS28, knock-in reporter) PMID:24194600
- Itgb5: (TS28, RT-PCR)
- Parp1: (TS26, RNA in situ) PMID:18069692; (TS28, RNA in situ) PMID:18069692
- Hoxa2: (TS28, RT-PCR)
- Acvr2b: (TS28, knock-in reporter) PMID:24194600
- Tmem248: (TS28, knock-in reporter) PMID:24194600
- Ranbp10: (TS28, knock-in reporter) PMID:24194600
- Zfp36l1: (TS28, RT-PCR)
- Scg3: (TS28, RT-PCR)
- Cnga3 (cyclic nucleotide gated channel alpha 3): (TS28, knock-in reporter) PMID:24194600
- Mgl2: (TS28, knock-in reporter) PMID:24194600
- Peli1 (pellino 1): (TS28, knock-in reporter) PMID:24194600
- Lhx6: (TS28, knock-in reporter) PMID:24194600
- Myb: (TS28, knock-in reporter) PMID:24194600
- Dbn1: (TS28, knock-in reporter) PMID:24194600
- Thpo: (TS28, knock-in reporter) PMID:24194600
- Il18bp: (TS28, knock-in reporter) PMID:24194600
- Itga3: (TS28, RT-PCR)
- Gbgt1 (globoside alpha-1,3-N-acetylgalactosaminyltransferase 1): (TS28, knock-in reporter) PMID:24194600
- Ankfy1: (TS28, knock-in reporter) PMID:24194600
- Crygc: (TS28, knock-in reporter) PMID:24194600
- Prkar2a: (TS28, RT-PCR)
- Mir150: (TS28, RT-PCR) PMID:39911307; (TS26, RT-PCR) PMID:39911307; 1 more
- Bacc1: (TS28, knock-in reporter) PMID:24194600
- Slc35b4: (TS28, knock-in reporter) PMID:24194600
- Elmo3: (TS28, knock-in reporter) PMID:24194600
- Nepn: (TS28, knock-in reporter) PMID:24194600
- Caskin2: (TS28, knock-in reporter) PMID:24194600
- Gsdme: (TS28, RT-PCR)
- Twf2: (TS28, knock-in reporter) PMID:24194600
- Pdia3 (protein disulfide isomerase associated 3): (TS28, RT-PCR)
- Dtx3l: (TS28, RNA in situ) PMID:18069692
- Pramel17: (TS28, knock-in reporter) PMID:24194600
- Slc1a2: (TS28, RT-PCR)
- Kcna1: (TS28, knock-in reporter) PMID:24194600
- Ywhaq: (TS28, RT-PCR)
- Lmnb1: (TS28, RT-PCR)
- Trac (T cell receptor alpha constant): (TS28, RT-PCR)
- Gpsm1: (TS28, knock-in reporter) PMID:24194600
- Ghrh: (TS28, knock-in reporter) PMID:24194600; (TS28, RT-PCR)
- Ccr6: (TS28, knock-in reporter) PMID:24194600
- Htr2a: (TS28, RT-PCR)
- Amigo3: (TS28, knock-in reporter) PMID:24194600
- Gpr119: (TS28, knock-in reporter) PMID:24194600
- Actg1: (TS28, knock-in reporter) PMID:24194600
- Fgf7: (TS28, RNA in situ) PMID:8186145
- Nefl: (TS28, RT-PCR)
- Btbd3: (TS28, knock-in reporter) PMID:24194600
- Efemp1: (TS28, knock-in reporter) PMID:24194600
- Tmub2: (TS28, knock-in reporter) PMID:24194600
- Cxcl2: (TS28, RT-PCR) PMID:34195684
- Snai2 (snail family zinc finger 2): (TS28, knock-in reporter) PMID:24194600
- Pcsk5: (TS28, RT-PCR) PMID:16354705
- Pdgfa: (TS28, RT-PCR)
- Pcsk2: (TS24, immunohistochemistry) PMID:23027401
- Mki67: (TS28, immunohistochemistry) PMID:21220053; (TS24, immunohistochemistry) PMID:23027401
- Spast: (TS28, knock-in reporter) PMID:24194600
- C1qtnf7: (TS28, knock-in reporter) PMID:24194600
- Cd55: (TS28, RT-PCR)
- Mcoln3: (TS28, RT-PCR) PMID:25521295
- Sox2: (TS28, RT-PCR)
- Mapk1: (TS28, RT-PCR)
- Prkacb: (TS28, RT-PCR)
- Pou2f3: (TS28, knock-in reporter) PMID:24194600
- Aldoc: (TS28, knock-in reporter) PMID:24194600
- Apoe: (TS28, RT-PCR)
- Adcy6: (TS28, knock-in reporter) PMID:24194600
- Scx: (TS28, knock-in reporter) PMID:24194600
- Cdx1: (TS28, RT-PCR); (TS26, immunohistochemistry) PMID:11040183
- Scarb1: (TS28, western) PMID:16971476; (TS28, RT-PCR) PMID:18093975; 3 more
- Pafah1b3: (TS28, RT-PCR)
- Cd8a: (TS28, RT-PCR)
- Gpa33: (TS28, northern) PMID:10960348
- Mag: (TS28, RT-PCR)
- Peli3: (TS28, knock-in reporter) PMID:24194600
- Rora: (TS28, RT-PCR)
- Cdk6: (TS28, knock-in reporter) PMID:24194600
- Kcnh1: (TS28, RT-PCR)
- Rnf225 (ring finger protein 225): (TS28, knock-in reporter) PMID:24194600
- Notch2: (TS28, RT-PCR)
- Cebpz: (TS28, RT-PCR)
- Gstt2: (TS28, RT-PCR)
- Braf: (TS28, RT-PCR)
- Il22: (TS23, RT-PCR) PMID:34195684; (TS27, RT-PCR) PMID:34195684; 2 more
- Prap1 (proline-rich acidic protein 1): (TS28, RT-PCR)
- Fabp6: (TS28, RT-PCR)
- Mcam: (TS28, knock-in reporter) PMID:24194600
- Muc2: (TS28, RT-PCR) PMID:19110483
- Otoa: (TS28, knock-in reporter) PMID:24194600
- Lep: (TS28, RT-PCR)
- Dlg5: (TS28, knock-in reporter) PMID:24194600
- Dkk4: (TS28, knock-in reporter) PMID:24194600
- Popdc3: (TS28, knock-in reporter) PMID:24194600
- Il33 (interleukin 33): (TS28, knock-in reporter) PMID:24194600
- Ncoa1 (nuclear receptor coactivator 1): (TS28, knock-in reporter) PMID:24194600
- Bambi: (TS28, knock-in reporter) PMID:24194600
- Htr1f: (TS28, RT-PCR)
- Trbv14: (TS28, RT-PCR)
- Elavl2 (ELAV like RNA binding protein 2): (TS28, RT-PCR)
- Clspn: (TS28, knock-in reporter) PMID:24194600
- Tmbim7: (TS28, knock-in reporter) PMID:24194600
- Plcg1: (TS28, RT-PCR)
- Npr3: (TS28, knock-in reporter) PMID:24194600
- Inf2: (TS28, knock-in reporter) PMID:24194600
- Crhr2: (TS28, RT-PCR) PMID:15514029
- Gria2: (TS28, RT-PCR)
- Hspa1l: (TS28, RT-PCR)
- Hbq1a: (TS28, knock-in reporter) PMID:24194600
- Ptpn18 (protein tyrosine phosphatase, non-receptor type 18): (TS28, RT-PCR)
- Cr1l: (TS28, RT-PCR)
- Il1r2: (TS28, knock-in reporter) PMID:24194600
- Fgfr1: (TS28, RT-PCR)
- Ube2g1 (ubiquitin-conjugating enzyme E2G 1): (TS28, knock-in reporter) PMID:24194600
- Retreg1: (TS28, northern) PMID:19838196
- Cacnb3: (TS28, RT-PCR)
- Cxcl12: (TS28, knock-in reporter) PMID:24194600; (TS28, RT-PCR)
- Nos2: (TS28, RT-PCR)
- Mme: (TS28, RT-PCR)
- Htr7: (TS28, RT-PCR)
- Arhgef15: (TS28, knock-in reporter) PMID:24194600
- Rarg: (TS28, RT-PCR)
- Slc6a9: (TS28, RT-PCR)
- Grb2: (TS28, RT-PCR)
- Casc3: (TS28, knock-in reporter) PMID:24194600
- Nampt: (TS28, knock-in reporter) PMID:24194600
- Hadh: (TS28, RT-PCR)
- Abcg1: (TS28, RT-PCR)
- Pla2g2a: (TS28, RT-PCR)
- Cul4a: (TS28, knock-in reporter) PMID:24194600
- Bpifb1 (BPI fold containing family B, member 1): (TS28, knock-in reporter) PMID:24194600
- Snx27 (sorting nexin family member 27): (TS28, knock-in reporter) PMID:24194600
- Ptpn14: (TS28, knock-in reporter) PMID:24194600
- Adora2b: (TS28, RT-PCR)
- Mbd6: (TS28, knock-in reporter) PMID:24194600
- Mitf: (TS28, RT-PCR)
- Fam184b: (TS28, knock-in reporter) PMID:24194600
- Mtnr1a: (TS28, RT-PCR)
- Adipoq: (TS28, knock-in reporter) PMID:24194600
- Ptn: (TS28, RT-PCR)
- Ccn5: (TS28, knock-in reporter) PMID:24194600
- Casp4: (TS28, RT-PCR) PMID:27914912; (TS28, knock-in reporter) PMID:24194600
- Kif2c: (TS28, knock-in reporter) PMID:24194600
- Mir592: (TS27, RT-PCR) PMID:39911307; (TS26, RT-PCR) PMID:39911307; 1 more
- Dsc2: (TS28, RT-PCR)
- Ptprh: (TS28, northern) PMID:19170756; (TS28, western) PMID:19170756
- Kcnh6: (TS28, knock-in reporter) PMID:24194600
- Fam151a: (TS28, knock-in reporter) PMID:24194600
- Mnat1: (TS28, RT-PCR)
- Il2rg: (TS28, RT-PCR)
- Fkbp5 (FK506 binding protein 5): (TS28, knock-in reporter) PMID:24194600; (TS28, RT-PCR)
- Dpm3: (TS28, knock-in reporter) PMID:24194600
- Tank: (TS28, RT-PCR)
- Ptk6: (TS28, northern) PMID:7838533
- Hsph1: (TS28, RT-PCR)
- Stxbp5l: (TS28, knock-in reporter) PMID:24194600

Further genes annotated to more specific terms (9):
- Ca12 (carbonic anhydrase 12)
- Dip2a (disco interacting protein 2 homolog A)
- Fgf15 (fibroblast growth factor 15)
- Birc5 (baculoviral IAP repeat-containing 5)
- Tacstd2 (tumor-associated calcium signal transducer 2)
- Gja1 (gap junction protein, alpha 1)
- Apob (apolipoprotein B)
- Fgfr2 (fibroblast growth factor receptor 2)
- Pcna (proliferating cell nuclear antigen)

Structure: ileum
Identifier: EMAPA:32764
Parent terms: part of midgut; part of small intestine
Child terms with annotated genes: ileum epithelium (20); ileum mucosa (20); crypt of Lieberkuhn of ileum (5); ileum villus (6)
